# LINC00863

Organism: Homo sapiens
Source: Enrichr library lncHUB lncRNA Co-Expression
Set type: genes whose expression correlates most with the named gene across public RNA-seq samples
Resource: https://amp.pharm.mssm.edu/lnchub/

Genes (100):
- ANKFY1 (ankyrin repeat and FYVE domain containing 1)
- ARHGAP19-SLIT1 (ARHGAP19-SLIT1 readthrough (NMD candidate))
- ARID1B (AT-rich interaction domain 1B)
- ASH1L (ASH1 like histone lysine methyltransferase)
- BPTF (bromodomain PHD finger transcription factor)
- BTRC (beta-transducin repeat containing E3 ubiquitin protein ligase)
- C2orf42 (chromosome 2 open reading frame 42)
- CARF (calcium responsive transcription factor)
- CBX5 (chromobox 5)
- CHD8 (chromodomain helicase DNA binding protein 8)
- CLASP2 (cytoplasmic linker associated protein 2)
- CLCN6 (Cl-/H+ antiporter 6)
- CRAMP1 (cramped chromatin regulator 1)
- CREBBP (CREB binding lysine acetyltransferase)
- DET1 (DET1 partner of COP1 E3 ubiquitin ligase)
- DIP2A (DIP2 acetate--CoA ligase A)
- EPC1 (enhancer of polycomb 1)
- ERCC6L2 (ERCC excision repair 6 like 2)
- FAM120C (family with sequence similarity 120 member C)
- FAM184B (family with sequence similarity 184 member B)
- FAM193A (family with sequence similarity 193 member A)
- FBXW8 (F-box and WD repeat domain containing 8)
- GATAD2B (GATA zinc finger domain containing 2B)
- HDAC4 (histone deacetylase 4)
- HEATR5B (HEAT repeat containing 5B)
- HECTD4 (HECT domain E3 ubiquitin protein ligase 4)
- HERC1 (HECT and RLD domain containing E3 ubiquitin protein ligase family member 1)
- HERC2 (HECT and RLD domain containing E3 ubiquitin protein ligase 2)
- HMBOX1 (homeobox containing 1)
- IKZF5 (IKAROS family zinc finger 5)
- IP6K1 (inositol hexakisphosphate kinase 1)
- KIDINS220 (kinase D interacting substrate 220)
- KLHDC1 (kelch domain containing 1)
- KMT2A (lysine methyltransferase 2A)
- KMT2C (lysine methyltransferase 2C)
- KMT2D (lysine methyltransferase 2D)
- KRABD2 (KRAB domain containing 2)
- LDB1 (LIM domain binding 1)
- LRRC37B (leucine rich repeat containing 37B)
- MADD (MAP kinase activating death domain)
- MARCHF8 (membrane associated ring-CH-type finger 8)
- MBD5 (methyl-CpG binding domain protein 5)
- MTCL2 (microtubule crosslinking factor 2)
- NCOA1 (nuclear receptor coactivator 1)
- NDST2 (N-deacetylase and N-sulfotransferase 2)
- NUDT3 (nudix hydrolase 3)
- NUTM2A (NUT family member 2A)
- NUTM2B (NUT family member 2B)
- NUTM2D (NUT family member 2D)
- NUTM2E (NUT family member 2E)
- PHF21A (PHD finger protein 21A)
- PIKFYVE (phosphoinositide kinase, FYVE-type zinc finger containing)
- PLEKHM3 (pleckstrin homology domain containing M3)
- RBSN (rabenosyn, RAB effector)
- RFX7 (regulatory factor X7)
- RTL6 (retrotransposon Gag like 6)
- RUFY2 (RUN and FYVE domain containing 2)
- SCAPER (S-phase cyclin A associated protein in the ER)
- SIK3 (SIK family kinase 3)
- SLC35E2A (solute carrier family 35 member E2A (pseudogene))
- SLF2 (SMC5/6 complex localization factor 2)
- SMARCC2 (SWI/SNF related BAF chromatin remodeling complex subunit C2)
- SON (SON DNA and RNA binding protein)
- SYNGAP1 (synaptic Ras GTPase activating protein 1)
- TBC1D5 (TBC1 domain family member 5)
- TBCK (TBC1 domain containing kinase)
- TEX22 (testis expressed 22)
- TNRC6B (trinucleotide repeat containing adaptor 6B)
- TNRC6C (trinucleotide repeat containing adaptor 6C)
- TSC1 (TSC complex subunit 1)
- TSSK4 (testis specific serine kinase 4)
- TTBK2 (tau tubulin kinase 2)
- TTC3 (tetratricopeptide repeat domain 3)
- USP49 (ubiquitin specific peptidase 49)
- WDR37 (WD repeat domain 37)
- YLPM1 (YLP motif containing 1)
- ZKSCAN2 (zinc finger with KRAB and SCAN domains 2)
- ZKSCAN3 (zinc finger with KRAB and SCAN domains 3)
- ZKSCAN8 (zinc finger with KRAB and SCAN domains 8)
- ZMIZ1 (zinc finger MIZ-type containing 1)
- ZNF221 (zinc finger protein 221)
- ZNF236 (zinc finger protein 236)
- ZNF382 (zinc finger protein 382)
- ZNF425 (zinc finger protein 425)
- ZNF429 (zinc finger protein 429)
- ZNF445 (zinc finger protein 445)
- ZNF491 (zinc finger protein 491)
- ZNF510 (zinc finger protein 510)
- ZNF555 (zinc finger protein 555)
- ZNF573 (zinc finger protein 573)
- ZNF594 (zinc finger protein 594)
- ZNF609 (zinc finger protein 609)
- ZNF619 (zinc finger protein 619)
- ZNF660 (zinc finger protein 660)
- ZNF70 (zinc finger protein 70)
- ZNF708 (zinc finger protein 708)
- ZNF778 (zinc finger protein 778)
- ZNF8 (zinc finger protein 8)
- ZNF81 (zinc finger protein 81)
- ZNF843 (zinc finger protein 843)
